microRNA set: tumor necrosis factor production
Species: Homo sapiens
Database: miEAA, miRPathDB GO Biological process mature

microRNAs (6):
- hsa-miR-21-5p
- hsa-miR-29a-3p
- hsa-miR-146a-5p
- hsa-miR-448
- hsa-miR-487b-3p
- hsa-miR-586
